Organism: Escherichia coli K-12 MG1655
Source: iModulonDB, dataset precise815
Method: independent component analysis of an RNA expression compendium
Expression variance explained: 0.39%

Member genes:
- sdhC (b0721): succinate:quinone oxidoreductase, membrane protein SdhC [Energy production and conversion]
- sdhD (b0722): succinate:quinone oxidoreductase, membrane protein SdhD [Energy production and conversion]
- sdhA (b0723): succinate:quinone oxidoreductase, FAD binding protein [Energy production and conversion]
- sdhB (b0724): succinate:quinone oxidoreductase, iron-sulfur cluster binding protein [Energy production and conversion]
- gnd (b2029): 6-phosphogluconate dehydrogenase, decarboxylating [Nucleotide transport and metabolism]

iModulon: sdh KO iModulon
Category: Carbon Metabolism
